HOXC5 (homeobox C5)
Homo sapiens, ChEA3 tissue library, innate immunity

Content: genes co-expressed with the factor in samples of this tissue

Co-expressed genes (300):
RP11-555K2.2 HOXA13 HOXC10 HOXA9 HOXA10 HOXA11 H3C3 GOLGA8N GOLGA8M GOLGA8R RP11-578F21.10 BMI1 HOXC4 AC055876.1 BOD1L2 ADGRA2 ERLIN1 RP11-12A20.6 CLEC2A UROC1 GLO1 H3C2 IRX3 MCIDAS MYB
CAB39L GFI1 PDK1 H2BC13 RP11-382B18.5 CTSG RP11-578F21.13 CLEC2B HOXA3 LYST PPARGC1A PDCD6IPP2 H2BC17 PDYN RAB44 GOLGA8J NDUFB4P6 COX8C H2AC13 RNF220 AC159540.14 CYP11B1 CCDC136 H3C10 UHRF2P1
KRT18P60 AFF2 ANKRD27 HOXC6 PRTG MEIS1 FDFT1 ANKRD30BL CTD-2566J3.2 ANKRD28 SETDB2 RP11-162G10.1 PRB4 H2AC11 H2BC7 RP11-815J4.6 ZNHIT1P1 H3C15 H3C14 TMEM247 VCX3A RP11-134N8.2 CCDC144A H2BC5 H2BC11
MKRN5P CLTCL1 ZNF318 ANKRD36C S100P SLC26A9 CCDC144BP COMMD3 MYCBP2 OR52B4 CUL7 SLC25A12 CCDC15 H4C11 H3C7 GOLGA8Q PAQR6 ARHGAP11A ACP4 CEP152 RP3-431A14.4 NXF3 PRB2 MAP7D3 ACKR5
STAR TAX1BP1 H2AC17 SNRPGP14 HOXA6 LL0XNC01-73E8.1 DENND3 TSC22D3 GALK2 AL590762.10 UNC79 MRPL42P6 H2AC21 SOHLH2 RPL23AP17 RAB37 AZU1 MSRB3 USP32P1 ATP8B4 KIZ CTB-52I2.4 TMC3 RLIM KIF28P
H2AC4 NKTR VPS13A RP11-632K20.7 RP11-578F21.6 RP11-332E19.1 H2BC4 CTD-2540L5.9 ACSS1 RP11-777B9.5 ARHGAP8 HERC2P9 LMO1 UBR2 H4C2 DHCR7 ANKRD36 PHF3 RP11-534P19.1 FBXO10 CUL9 KLC4 STK35 MST1 SPAG6
HPS4 FBXO9 STRCP1 ATP8B3 FAM27E3 AC104058.1 LAMP5 H2AC12 FLI1 ESYT2 TLN2 RP11-30B1.1 VPS13C TGM5 RAB27B GML EIF4E3 LINC03040 SUGP2 CTD-2010I16.1 GOLGA8O ARIH1 SLC15A2 MYSM1 FOXN4
CEP192 RP11-75A9.3 CICP4 ZNF33BP1 H2BC14 SORL1 KBTBD11 NSMAF NRXN3 EDEM3 STARD9 RP11-568G11.4 TNN SMAD3 CDCA7L PRB3 TRPM7 SRSF11 FANCB TIGD1 PTAR1 ELOA3P TAF1 RNF39 CREB3L2
MAPK12 DIAPH2 AK2 ZDHHC20P1 PIWIL4 INSR ZBED6 WHAMMP2 SYCP2 KCNJ13 RP11-403E24.1 STXBP5L RP11-12A20.4 MTR PRSS37 NBPF9 DCST2 OLA1 SHPRH CTC-432M15.3 H2BC21 MSH5 KLRF2 CCNG1 MST1P2
SMC1B CCDC14 SNRPEP9 H4C8 ARMH1 STAG2 H4C5 DLX1 ALDH18A1 GOLGA2P3Y NT5DC3 ZC3H11A USP48 DNM1P46 AL590762.11 GOLGA8S AC079448.1 VCX H2BC3 PPP3R1 IRF2BP2 PHACTR3 ZNF518A XK RP11-219A15.1
RP11-1023L17.2 HERC2 RPS12P31 AC018712.2 PDS5A TPX2 TPP2 DYNC1I2 H4C9 MID1IP1 SLC17A9 HERC1 DTWD1 BNIP3P42 C1QTNF8 RFX7 GPR79P ICE2 TBC1D20 UPF3B RP11-439E19.6 RP11-548K12.6 L3MBTL1 KRT2 RUSF1
DDX3P1 ANAPC1 H1-2 CST7 SHOC1 QTGAL PHKA2 RPL4 RP11-329J18.4 ZNF133 VPS8 IDI1 HMBOX1 PXK NBAS RP11-226E21.4 SNRK RP4-814D15.1 ACSS2 EIF3E UBR5 ELOA3BP ZNF101P2 RBM44 ATM
